glycolipid biosynthetic process
Aspergillus nidulans FGSC A4, Gene Ontology annotations

The chemical reactions and pathways resulting in the formation of glycolipid, a class of 1,2-di-O-acylglycerols joined at oxygen 3 by a glycosidic linkage to a carbohydrate part (usually a mono-, di- or tri-saccharide).

Identifier: GO:0009247
Synonyms: glycolipid anabolism; glycolipid biosynthesis; glycolipid formation; glycolipid synthesis
Parent terms: is a glycolipid metabolic process; is a lipid biosynthetic process; is a carbohydrate derivative biosynthetic process
Child terms with annotated genes: GPI anchor biosynthetic process (28); glycosphingolipid biosynthetic process (5); dolichol phosphate mannose biosynthetic process (1)
Aspect: biological process
Evidence codes: IBA biological aspect of ancestor

Genes annotated directly (1):
- ANIA_07293 (uncharacterized protein): involved in, IBA

Further genes annotated to more specific terms (34):
ANIA_00049, ANIA_00315, ANIA_00367, ANIA_00636, ANIA_00871, ANIA_01796, ANIA_02096, ANIA_03826, ANIA_04235, ANIA_04495, ANIA_05011, ANIA_05414, ANIA_05688, ANIA_05868, ANIA_06128, ANIA_06534, ANIA_06589, ANIA_07375, ANIA_07650, ANIA_08070, ANIA_08806, ANIA_10157, ANIA_10611, ANIA_11000, ANIA_11234,
gpi10, gpi14, gwt1, las21, mcd4, pbn1, PIG-S, pigc, smp3
